# Sinusoidal endothelial cell, Fetal liver

Organism: Homo sapiens
Source: CellMarker 2.0
Tissue: Fetal liver
Condition: normal

Marker genes (1):
- LYVE1 (lymphatic vessel endothelial hyaluronan receptor 1): experiment (PMID 32690901)

Cell Ontology: CL:1000398
Papers: Comparative analysis of cell lineage differentiation during hepatogenesis in humans and mice at the single-cell transcriptome level. Cell research 2020 (PMID 32690901)
